g-quadruplex dna binding
Homo sapiens, Harmonizome dataset GO Molecular Function Annotations 2015

Interacting selectively and non-covalently with G-quadruplex DNA structures, in which groups of four guanines adopt a flat, cyclic Hoogsteen hydrogen-bonding arrangement known as a guanine tetrad. The stacking of guanine tetrads results in G-quadruplex DNA structures. G-quadruplex DNA can form under physiological conditions from some G-rich sequences, such as those found in telomeres, immunoglobulin switch regions, gene promoters, fragile X repeats, and the dimerization domain in the human immunodeficiency virus (HIV) genome. (Gene Ontology, GO_0051880)

Link: http://amigo.geneontology.org/amigo/term/GO:0051880
Set type: molecular function

Genes (5):
BLM, DHX36, LONP1, PIF1, WRN
